GOBP_REGULATION_OF_PROTEIN_LOCALIZATION_TO_PLASMA_MEMBRANE
Homo sapiens, MSigDB 2026.2.Hs, GO biological process

regulation of protein localization to plasma membrane

Exact source: GO:1903076

Members (113):
DPP10, DLG1, EPHA2, LYPLAL1, ITGB1, TMBIM1, ATP2B4, AP2M1, MRAP, DAB2, CSK, PKDCC, MIR223, CLTC, ATP2C1, CAMK2G, MEST, ALDH7A1, VPS4A, WNK4, ZDHHC7, EPHA3, LRP1, AKAP5, PDPK1,
NUMB, STX3, STAC, PRKCE, LGALS3, CAMK2D, AKT1, CAMK2B, SPTBN1, SIRT6, EPHB2, TREM2, APPL1, SQSTM1, GBP1, STAC2, ZDHHC2, SFN, PPP2R5A, PIK3R1, EZR, WNT3A, PGRMC1, MRAP2, PICALM,
CLN3, BCL2L1, RAB11FIP2, CLIP3, IFNG, PID1, LYPLA1, KIF5B, ARHGEF16, ZDHHC5, ACTB, RSC1A1, CDK5, PPP1R9B, GPER1, SORBS1, ACSL3, DSG1, GRIPAP1, ITGA3, RHOQ, PTPN9, NRXN1, STX4, ZDHHC8,
LGALS13, RANGRF, RHOG, PLS1, TGFB1, LRRC15, PRNP, WNK1, CNST, LDLRAP1, VIL1, CNPY4, VTI1B, STAC3, PRKACA, TMEM59, AR, VAMP4, PKP1, EGFR, PPFIA1, CIB1, WNK3, PRKCI, ARHGAP44,
NKD2, INS, RACK1, RAMP3, MMP14, AGR2, RAB11A, CAMK2A, ARF6, ABI3, ANXA13, PRKCH, TNF
